optic nerve atrophy
Mus musculus (genes given as human orthologs), Harmonizome dataset MPO Gene-Phenotype Associations

acquired diminution of the size of the second cranial nerve which is responsible for conveying visual information from the retina to the brain, associated with wasting as from death and reabsorbtion of cells, diminished cellular proliferation, decreased cellular volume, pressure, ischemia, malnutrition, reduced function or malfunction, or hormonal changes (Mammalian Phenotype Ontology, MP_0001059)

Link: http://www.informatics.jax.org/searches/Phat.cgi?id=MP:0001059
Set type: phenotype
Association: gene-phenotype associations from phenotyping studies of knockout mice
Measurement: association by various assays depending on phenotype

Genes (6):
- CLCN7 (Cl-/H+ antiporter 7)
- PRSS56 (serine protease 56)
- RPL24 (ribosomal protein L24)
- NDUFS4 (NADH:ubiquinone oxidoreductase subunit S4)
- BBS4 (Bardet-Biedl syndrome 4)
- RYBP (RING1 and YY1 binding protein)
